# sperm head-tail coupling apparatus

Organism: Mus musculus
Source: Gene Ontology annotations
Aspect: cellular component
Evidence codes: IBA biological aspect of ancestor; IDA direct assay; IEA electronic annotation; IMP mutant phenotype; ISO sequence orthology

A centrosome-based structure consisting of two cylindrical microtubule-based centrioles and associated components which anchors the flagellum to the sperm head.

Genes annotated directly (19):
- Capzb (capping actin protein of muscle Z-line subunit beta): located in, IDA PMID:30026308
- Ccdc146 (coiled-coil domain containing 146): located in, IDA PMID:38038747
- Ccdc159 (coiled-coil domain containing 159): is active in, IDA PMID:38236177 | located in, IMP (exists during spermatid development) PMID:38236177
- Ccdc42 (coiled-coil domain containing 42): located in, IDA PMID:31475146
- Cep112 (centrosomal protein 112): is active in, IDA PMID:39349455
- Cep128 (centrosomal protein 128): located in, IEA; ISO PMID:35296684
- Cep131 (centrosomal protein 131): located in, IDA (part of spermatid; part of testis) PMID:24415959
- Cfap47 (cilia and flagella associated protein 47): located in, IDA PMID:33472045; ISO
- Cntln (centlein, centrosomal protein): is active in, IDA PMID:34389728
- Dnajb13 (DnaJ heat shock protein family (Hsp40) member B13): located in, IDA PMID:29298896
- Glipr1l1 (GLI pathogenesis-related 1 like 1): located in, IDA PMID:20219979; IDA PMID:31672133
- Ift88 (intraflagellar transport 88): located in, IDA PMID:34124066; ISO
- Pmfbp1 (polyamine modulated factor 1 binding protein 1): is active in, IDA PMID:30298696; IDA PMID:34389728; IBA; ISO PMID:30298696 | located in, IDA PMID:30032984; IEA; ISO
- Prkar1a (protein kinase, cAMP dependent regulatory, type I, alpha): located in, IDA PMID:30026308
- Septin12 (septin 12): located in, IDA PMID:35547809
- Spata6 (spermatogenesis associated 6): is active in, IBA | located in, IDA PMID:25605924; IEA
- Spata6l (spermatogenesis associated 6 like): located in, IEA
- Spatc1l (spermatogenesis and centriole associated 1 like): is active in, IBA | located in, IDA PMID:30026308
- Sun5 (Sad1 and UNC84 domain containing 5): is active in, IDA PMID:34389728 | located in, IDA PMID:28945193; IDA PMID:29298896; ISO

Genes annotated directly: located in, IEA; ISO (5):
- Cfap221 (cilia and flagella associated protein 221)
- Fsip2 (fibrous sheath-interacting protein 2)
- Akap4 (A kinase anchor protein 4)
- Ccdc34 (coiled-coil domain containing 34)
- Tekt2 (tektin 2)

Genes annotated directly: located in, ISO (24):
- Mrps35 (mitochondrial ribosomal protein S35)
- Ndufb11 (NADH:ubiquinone oxidoreductase subunit B11)
- Dnaaf4 (dynein axonemal assembly factor 4)
- Cct2 (chaperonin containing TCP1 subunit 2)
- Coasy (Coenzyme A synthase)
- Rab11fip4 (RAB11 family interacting protein 4 (class II))
- Clns1a (chloride channel, nucleotide-sensitive, 1A)
- Psma6 (proteasome subunit alpha 6)
- Dlat (dihydrolipoamide S-acetyltransferase)
- Cyb5r3 (cytochrome b5 reductase 3)
- Ptprk (protein tyrosine phosphatase receptor type K)
- Cdk20 (cyclin dependent kinase 20)
- Atp5f1d (ATP synthase F1 subunit delta)
- Ctnna1 (catenin alpha 1)
- Atp6v0a2 (ATPase, H+ transporting, lysosomal V0 subunit A2)
- Ndrg1 (N-myc downstream regulated gene 1)
- Lnpk (lunapark, ER junction formation factor)
- Afg3l2 (AFG3-like AAA ATPase 2)
- Mak (male germ cell-associated kinase)
- Capn2 (calpain 2)
- Stat6 (signal transducer and activator of transcription 6)
- Aifm1 (apoptosis-inducing factor, mitochondrion-associated 1)
- Psma4 (proteasome subunit alpha 4)
- Cep162 (centrosomal protein 162)

Identifier: GO:0120212
Synonyms: head-tail coupling apparatus
Parent terms: is a cellular anatomical structure
